negative regulation of axonogenesis
Homo sapiens, Harmonizome dataset GO Biological Process Annotations 2025

Any process that stops, prevents, or reduces the frequency, rate or extent of axonogenesis. (Gene Ontology, GO_0050771)

Link: http://amigo.geneontology.org/amigo/term/GO:0050771
Set type: biological process
Association: gene-biological process associations from curated gene annotations
Measurement: association by literature curation

Genes (26):
- BCL11A (BCL11 transcription factor A)
- CDKL3 (cyclin dependent kinase like 3)
- CORIN (corin, serine peptidase)
- DCC (DCC netrin 1 receptor)
- DIP2B (DIP2 acetate--CoA ligase B (putative))
- EFNB3 (ephrin B3)
- FGF13 (fibroblast growth factor 13)
- FYCO1 (FYVE and coiled-coil domain autophagy adaptor 1)
- GDI1 (GDP dissociation inhibitor 1)
- KIAA0319 (KIAA0319)
- MAG (myelin associated glycoprotein)
- MCF2 (MCF.2 cell line derived transforming sequence)
- METAP2 (methionyl aminopeptidase 2)
- MT3 (metallothionein 3)
- PTEN (phosphatase and tensin homolog)
- PTPRS (protein tyrosine phosphatase receptor type S)
- RNF6 (ring finger protein 6)
- RTN4 (reticulon 4)
- RTN4R (reticulon 4 receptor)
- SEMA3G (semaphorin 3G)
- SEMA6C (semaphorin 6C)
- SEMA6D (semaphorin 6D)
- THY1 (Thy-1 cell surface antigen)
- TRIM46 (tripartite motif containing 46)
- ULK1 (unc-51 like autophagy activating kinase 1)
- ULK2 (unc-51 like autophagy activating kinase 2)
